Organism: Homo sapiens
Source: Harmonizome dataset TISSUES Text-mining Tissue Protein Expression Evidence Scores
Set type: tissue
Association: protein-tissue associations from automated text-mining of biomedical literature
Measurement: association by text-mining

Genes (399):
INS, LEP, LIPE, LPL, PPARG, RETN, FABP4, FASN, PLIN1, LMNA, SCD, FTO, HSD11B1, RBP4, IL6, PNPLA2, CRP, SREBF1, SERPINE1, NAMPT, UCP2, LYPLAL1, UCP1, ADIPOR1, ADIPOR2,
TNF, ADRB3, CD68, ACACA, COG2, LEPR, IGF1, PPARA, ITLN1, FNDC5, APOB, UCP3, IRS1, INSR, SERPINA12, BSCL2, CD36, PPARGC1A, CCL2, PDLIM1, PNPLA3, EMC8, LPIN1, CIDEC, AGT,
H6PD, MIGA1, AGPAT2, ALB, SHBG, DGAT2, RARRES2, THNSL2, ANGPTL4, TCF7L2, GOT2, CLMB, ACLY, CD34, INSIG2, ZC3H4, DLK1, NEGR1, SCARB2, CWF19L1, SOCS3, SEC16B, TMEM18, GH1, MTIF3,
CAVIN1, SLC44A5, CABCOCO1, TTR, WNT10B, REPIN1, CFD, SCARB1, FFAR2, CES1, PPAN, R3HDM2, SLC27A1, WDTC1, NRXN3, HBA2, SIRT1, COX4I1, NCAPG, GHRL, HSD17B13, TBX15, SMUG1, HBA1, IGFBP3,
PNLIP, ADRA2A, GK, MDH1, TFAM, FADS2, ADRB2, IRS2, KBTBD2, G6PD, METRNL, RASL12, DGAT1, ELOVL3, CHKB, CPEB4, MDH2, CRACR2A, CPXM1, TTLL7, HKDC1, TGM4, RXRG, TFAP2B, CNR1,
DHRSX, ZNF423, GNPDA2, ADGRE1, ELOVL6, USF1, CST11, ACSS2, RSPO3, RABGGTA, HCAR2, SLC2A1, PLIN2, CCDC3, MC4R, THRSP, AZGP1, APOC3, FABP3, EMD, CEACAM8, NPY4R, GZMH, TCF7, BGLAP,
PRDM16, POC5, HOXC13, MCTP2, SORBS1, CD163, SLC52A2, IGF2, TXLNG, QPCTL, FADS1, NR3C1, SLC37A2, FBF1, GHRH, PLCD3, PTH, CD4, TMPRSS11D, AQP7, LINGO2, GIP, ACSBG2, GNAS, GIPR,
GOT1, OR2H2, GCG, FGF21, NRF1, GSE1, EXOSC4, PMM2, OIP5, PLG, LRP4, CHCHD7, IL18, ACTG1, HSD11B2, PNPLA4, INSIG1, VEGFA, AOC2, KNL1, ACAN, SH2B1, PTX3, MEG3, ACSM1,
CPT1A, SPARC, PDE3B, STK33, GPR83, CDKN2B, CDCA7, ST20, ZNF652, VCAM1, NR1H3, AOC3, ACADM, CAV1, AKT1, GINS2, SHOX2, AKIRIN2, ACTB, USP25, GAPDH, ZNRF3, C1QTNF9, G0S2, UPK3B,
GPC3, APOA1, PHB2, ADRB1, GRB14, MDS2, PLTP, ADA, MAT2B, PPARD, ICAM1, SULT2A1, APOE, FAAH, THY1, HMGA2, HADH, AKR1C2, ACSL1, XYLB, SAA1, LRP10, ST6GALNAC5, IRX6, NSUN5,
GPSM2, BCO2, IMMP2L, HOXC8, ALPG, ALPL, PPM1K, COL1A1, ALPP, IGFBP1, GHR, FOXC2, PGAM1, ABHD5, ADAMTS9, PDIA3, LMNB2, DCN, PDK4, ORM1, ART5, AHSG, ADIPOQ, CEBPB, ELOVL2,
RPGRIP1L, MIR27B, CEBPD, SMPD3, TSKU, IL1B, SYNE3, ACOX1, ATP10A, PPP1R3B, SHF, NOS3, ST6GALNAC3, PLEKHA7, ARID3B, FTH1, ALDH1A3, ACSS1, USP5, PPARGC1B, SLC2A4, HRAS, MT2A, ESR1, CXCL8,
MBD1, POLG, NAALADL1, ALDH1A1, PPRC1, SLC30A7, BCAT2, GGT1, RNF138, IFI30, TNFRSF1B, LY86, ACE, NMT2, IL1RN, UQCRC1, APOBEC2, NMRK2, ELOVL1, DECR1, NPY1R, RPL27A, AKR1C1, ADGRL2, APOC1,
RAI1, FABP2, ERBIN, PFDN5, NUCB2, SAA2, MIF, CACNB2, YRDC, CARTPT, EGFL6, SMAD1, PLIN3, HSPA1A, HP, INMT, MSTN, KCTD15, MT1A, PTPN1, FPGT, MIR186, HPR, AKR1C3, NGEF,
FTL, NSDHL, CCL3, GABPA, SIM1, PTGR1, PMM1, MGLL, CPT2, HNRNPU, LAX1, TF, IGFBP2, ADCY2, CSH2, GPAT4, METRN, EFS, S100A9, MGAT4B, THADA, GGA2, NOP2, SPRY2, VLDLR,
MAP2K5, EBF1, ETV3, GLYATL1, MIR130B, SRY, IGFBP5, RXRA, RECQL5, SIRT6, GEN1, DCPS, MLYCD, TNNT2, PER2, PLAT, MLX, RPS18P12, ATM, GPBAR1, SELE, MB, TIMP1, NFE2L3

Gene list: subcutaneous adipose tissue
Adipose tissue which is found underneath the skin. (BRENDA Tissue and Enzyme Source Ontology, BTO_0004042)
